Raised TSH level
Homo sapiens, DisGeNET, all sources

UMLS: C0586553
Class: Finding

Score 0.1 to 0.3 (13):
- PDGFRB (platelet derived growth factor receptor beta)
- PMM2 (phosphomannomutase 2)
- SLC16A2 (solute carrier family 16 member 2)
- THRB (thyroid hormone receptor beta)
- NKX2-1 (NK2 homeobox 1)
- TSHR (thyroid stimulating hormone receptor)
- SLC35A2 (solute carrier family 35 member A2)
- PAX8 (paired box 8)
- SMARCAL1 (SNF2 related chromatin remodeling annealing helicase 1)
- DUOX2 (dual oxidase 2)
- CDH23 (cadherin related 23)
- SECISBP2 (SECIS binding protein 2)
- DCAF17 (DDB1 and CUL4 associated factor 17)
